# STAT3 (signal transducer and activator of transcription 3) (part 3 of 5)

Organism: Homo sapiens
Source: TFLink, small- and large-scale evidence

Targets, continued:
ISL2, ISLR, ISLR2, ISM1, ISM2, ISOC1, ISOC2, IST1, ISY1, ISYNA1, ITCH, ITFG1, ITFG2, ITGA1, ITGA10, ITGA11, ITGA2, ITGA2B, ITGA3, ITGA4, ITGA5, ITGA6, ITGA7, ITGA9, ITGAE,
ITGAL, ITGAM, ITGAV, ITGAX, ITGB1, ITGB1BP1, ITGB2, ITGB3, ITGB3BP, ITGB4, ITGB5, ITGB6, ITGB7, ITGB8, ITGBL1, ITIH1, ITIH4, ITIH5, ITIH6, ITK, ITLN2, ITM2B, ITM2C, ITPK1, ITPKA,
ITPKB, ITPKC, ITPR1, ITPR2, ITPR3, ITPRID1, ITPRID2, ITPRIP, ITPRIPL1, ITPRIPL2, ITSN1, ITSN2, IVD, IVL, IVNS1ABP, IWS1, IZUMO1, IZUMO2, IZUMO4, JADE1, JADE2, JAG1, JAG2, JAGN1, JAK1,
JAK2, JAK3, JAKMIP1, JAKMIP2, JAKMIP3, JAM3, JAML, JARID2, JAZF1, JCAD, JCHAIN, JDP2, JHY, JKAMP, JMJD1C, JMJD4, JMJD6, JMJD7, JMJD8, JMY, JOSD1, JOSD2, JPH1, JPH2, JPH3,
JPT1, JPT2, JRK, JRKL, JSRP1, JTB, JUN, JUNB, JUND, JUP, KALRN, KANK1, KANK2, KANK3, KANK4, KANSL1, KANSL1L, KANSL2, KANSL3, KANTR, KARS1, KASH5, KAT14, KAT2A, KAT2B,
KAT5, KAT6A, KAT6B, KAT7, KAT8, KATNA1, KATNAL1, KATNAL2, KATNB1, KATNBL1, KATNIP, KAZALD1, KAZN, KBTBD11, KBTBD12, KBTBD13, KBTBD2, KBTBD3, KBTBD4, KBTBD6, KBTBD7, KBTBD8, KCMF1, KCNA1, KCNA2,
KCNA3, KCNA4, KCNA5, KCNAB1, KCNAB2, KCNAB3, KCNB1, KCNB2, KCNC1, KCNC3, KCNC4, KCND1, KCND2, KCND3, KCNE1, KCNE2, KCNE3, KCNE4, KCNE5, KCNF1, KCNG1, KCNG2, KCNG3, KCNH1, KCNH2,
KCNH3, KCNH4, KCNH5, KCNH6, KCNH7, KCNH8, KCNIP2, KCNIP3, KCNIP4, KCNJ10, KCNJ11, KCNJ13, KCNJ14, KCNJ15, KCNJ2, KCNJ3, KCNJ4, KCNJ5, KCNJ5-AS1, KCNJ6, KCNJ8, KCNK1, KCNK10, KCNK12, KCNK13,
KCNK15, KCNK3, KCNK4, KCNK5, KCNK6, KCNK9, KCNMA1, KCNMB2, KCNMB4, KCNN1, KCNN3, KCNN4, KCNQ1, KCNQ2, KCNQ3, KCNQ4, KCNQ5, KCNS1, KCNS2, KCNS3, KCNT1, KCNV1, KCP, KCTD1, KCTD10,
KCTD11, KCTD12, KCTD13, KCTD14, KCTD15, KCTD16, KCTD18, KCTD19, KCTD2, KCTD20, KCTD21, KCTD3, KCTD5, KCTD6, KCTD7, KCTD8, KCTD9, KDELR1, KDELR2, KDELR3, KDF1, KDM1A, KDM1B, KDM2A, KDM2B,
KDM3A, KDM3B, KDM4A, KDM4B, KDM4C, KDM4D, KDM5A, KDM5B, KDM5C, KDM5D, KDM6A, KDM6B, KDM7A, KDM8, KDR, KDSR, KEAP1, KGD4, KHDC1, KHDC4, KHDRBS1, KHDRBS2, KHDRBS3, KHK, KHNYN,
KHSRP, KIAA0040, KIAA0232, KIAA0319, KIAA0319L, KIAA0513, KIAA0586, KIAA0753, KIAA0825, KIAA0930, KIAA1143, KIAA1191, KIAA1210, KIAA1217, KIAA1328, KIAA1549, KIAA1549L, KIAA1586, KIAA1614, KIAA1671, KIAA1755, KIAA1958, KIAA2012, KIAA2013, KICS2,
KIDINS220, KIF11, KIF13A, KIF14, KIF15, KIF16B, KIF17, KIF18A, KIF18B, KIF19, KIF1A, KIF1B, KIF1C, KIF20A, KIF20B, KIF21A, KIF21B, KIF22, KIF23, KIF25, KIF26A, KIF26B, KIF27, KIF2A, KIF2B,
KIF2C, KIF3A, KIF3B, KIF3C, KIF4A, KIF4B, KIF5A, KIF5B, KIF5C, KIF6, KIF9, KIFAP3, KIFBP, KIFC1, KIFC2, KIFC3, KIN, KIR2DL4, KIR3DL3, KIRREL2, KIRREL3, KIT, KIZ, KL, KLC1,
KLC2, KLC4, KLF10, KLF11, KLF13, KLF16, KLF2, KLF3, KLF4, KLF5, KLF6, KLF7, KLHDC1, KLHDC10, KLHDC2, KLHDC3, KLHDC4, KLHDC7A, KLHDC7B, KLHDC8B, KLHDC9, KLHL11, KLHL12, KLHL14, KLHL17,
KLHL18, KLHL2, KLHL20, KLHL21, KLHL22, KLHL23, KLHL24, KLHL25, KLHL26, KLHL27, KLHL28, KLHL29, KLHL3, KLHL32, KLHL33, KLHL34, KLHL35, KLHL36, KLHL38, KLHL4, KLHL40, KLHL41, KLHL42, KLHL5, KLHL6,
KLHL7, KLHL9, KLK10, KLK14, KLK4, KLK5, KLK6, KLK8, KLKB1, KLLN, KLRC1, KLRC2, KLRC3, KLRC4-KLRK1, KLRD1, KLRG1, KLRG2, KLRK1, KMO, KMT2A, KMT2B, KMT2C, KMT2D, KMT2E, KMT5A,
KMT5B, KMT5C, KNDC1, KNL1, KNOP1, KNSTRN, KNTC1, KPLCE, KPNA1, KPNA2, KPNA3, KPNA4, KPNA5, KPNA6, KPNA7, KPNB1, KPTN, KRABD2, KRABD3, KRABD4, KRABD5, KRAS, KRCC1, KREMEN1, KREMEN2,
KRI1, KRIT1, KRR1, KRT13, KRT14, KRT15, KRT16, KRT17, KRT18, KRT19, KRT23, KRT34, KRT36, KRT4, KRT40, KRT5, KRT6A, KRT6B, KRT6C, KRT7, KRT72, KRT75, KRT77, KRT8, KRT80,
KRT86, KRTAP10-4, KRTAP10-5, KRTAP10-6, KRTAP11-1, KRTAP12-1, KRTAP12-2, KRTAP12-3, KRTAP19-3, KRTAP2-3, KRTAP2-4, KRTAP3-1, KRTAP4-6, KRTAP5-11, KRTCAP2, KRTCAP3, KRTDAP, KSR1, KSR2, KTI12, KTN1, KXD1, KY, KYAT1, KYAT3,
KYNU, L1CAM, L2HGDH, L3HYPDH, L3MBTL1, L3MBTL2, LACC1, LACTB, LACTB2, LAD1, LAG3, LAGE3, LAIR1, LAMA1, LAMA2, LAMA3, LAMA4, LAMA5, LAMB1, LAMB2, LAMB3, LAMB4, LAMC1, LAMC2, LAMC3,
LAMP1, LAMP2, LAMP3, LAMTOR1, LAMTOR2, LAMTOR3, LAMTOR4, LAMTOR5, LANCL1, LANCL2, LAP3, LAPTM4A, LAPTM4B, LARGE1, LARGE2, LARP1, LARP1B, LARP4, LARP4B, LARP6, LARP7, LARS1, LARS2, LAS1L, LASP1,
LAT, LAT2, LATS1, LATS2, LAX1, LBH, LBHD1, LBP, LBR, LBX1, LBX2, LCA5, LCA5L, LCAT, LCE1B, LCE1C, LCE2A, LCE2B, LCE3A, LCE3D, LCE3E, LCK, LCLAT1, LCMT1, LCMT2,
LCN10, LCN12, LCN15, LCN2, LCN6, LCN8, LCOR, LCORL, LCP1, LCP2, LDAF1, LDAH, LDB1, LDB2, LDHA, LDHAL6A, LDHAL6B, LDHB, LDHC, LDLR, LDLRAD1, LDLRAD3, LDLRAD4, LDLRAP1, LDOC1,
LEF1, LEFTY1, LEKR1, LEMD1, LEMD2, LEMD3, LENG1, LENG8, LEO1, LEP, LEPR, LEPROT, LEPROTL1, LETM1, LETM2, LETMD1, LFNG, LGALS1, LGALS12, LGALS3, LGALS3BP, LGALS7, LGALS8, LGALS9C, LGALSL,
LGI1, LGI4, LGMN, LGR4, LGR5, LGR6, LHB, LHCGR, LHFPL1, LHFPL3, LHFPL5, LHPP, LHX1, LHX2, LHX4, LHX5, LHX9, LIAS, LIAT1, LIF, LIFR, LIG1, LIG3, LIG4, LILRA1,
LILRB1, LILRB4, LIM2, LIMA1, LIMCH1, LIMD1, LIMD2, LIME1, LIMK1, LIMK2, LIMS1, LIMS2, LIN28A, LIN37, LIN52, LIN54, LIN7B, LIN7C, LIN9, LINC02694, LINC02898, LINC02914, LINC03040, LINS1, LIPA,
LIPE, LIPH, LIPN, LIPT1, LIPT2, LITAF, LITAFD, LIX1, LIX1L, LKAAEAR1, LLGL1, LLGL2, LLPH, LMAN1, LMAN1L, LMAN2, LMAN2L, LMBR1, LMBR1L, LMBRD1, LMBRD2, LMCD1, LMF1, LMF2, LMLN,
LMNA, LMNB1, LMNB2, LMNTD1, LMNTD2, LMO2, LMO3, LMO4, LMO7, LMTK1, LMTK2, LMTK3, LMX1A, LMX1B, LNP1, LNPEP, LNPK, LNX1, LNX2, LOC100505841, LOC101059915, LOC102724159, LOC112694756, LOC440313, LOC441493,
LOC645967, LOC730098, LONP1, LONP2, LONRF1, LONRF3, LOX, LOXHD1, LOXL1, LOXL2, LOXL3, LPAR1, LPAR2, LPAR3, LPAR5, LPAR6, LPCAT1, LPCAT2, LPCAT3, LPCAT4, LPGAT1, LPIN1, LPIN2, LPIN3, LPL,
LPP, LPXN, LRAT, LRATD1, LRATD2, LRBA, LRCH1, LRCH3, LRCH4, LRCOL1, LRFN1, LRFN2, LRFN3, LRFN4, LRFN5, LRG1, LRGUK, LRIF1, LRIG1, LRIG2, LRIG3, LRIT1, LRMDA, LRP1, LRP10,
LRP11, LRP12, LRP1B, LRP2, LRP2BP, LRP3, LRP4, LRP5, LRP6, LRP8, LRPAP1, LRPPRC, LRR1, LRRC1, LRRC10B, LRRC14, LRRC14B, LRRC20, LRRC23, LRRC24, LRRC25, LRRC26, LRRC27, LRRC28, LRRC32,
LRRC34, LRRC36, LRRC37A3, LRRC37B, LRRC38, LRRC39, LRRC4, LRRC40, LRRC41, LRRC42, LRRC43, LRRC45, LRRC46, LRRC47, LRRC49, LRRC4C, LRRC55, LRRC56, LRRC57, LRRC58, LRRC59, LRRC61, LRRC63, LRRC7, LRRC71,
LRRC72, LRRC73, LRRC74B, LRRC75A, LRRC75B, LRRC8A, LRRC8B, LRRC8C, LRRC8D, LRRC8E, LRRC9, LRRCC1, LRRFIP1, LRRFIP2, LRRIQ3, LRRK1, LRRK2, LRRN1, LRRN2, LRRN4, LRRTM2, LRSAM1, LRTM1, LRTOMT, LRWD1,
LSG1, LSM1, LSM10, LSM11, LSM12, LSM14A, LSM14B, LSM2, LSM3, LSM4, LSM5, LSM6, LSM7, LSM8, LSP1, LSR, LSS, LTA4H, LTAP1, LTB, LTB4R, LTB4R2, LTBP1, LTBP2, LTBP3,
LTBP4, LTBR, LTC4S, LTK, LTN1, LTO1, LTV1, LUC7L, LUC7L2, LUC7L3, LURAP1, LUZP1, LUZP2, LXN, LY6D, LY6E, LY6G5C, LY6K, LY75, LY86, LY9, LY96, LYAR, LYG2, LYL1,
LYN, LYNX1, LYPD1, LYPD2, LYPD3, LYPD4, LYPD5, LYPD6, LYPD6B, LYPLA1, LYPLA2, LYPLAL1, LYRM1, LYRM2, LYRM4, LYRM7, LYSET, LYSMD1, LYSMD2, LYSMD3, LYST, LYVE1, LYZL2, LZIC, LZTFL1,
LZTR1, LZTS2, LZTS3, M1AP, M6PR, MAB21L1, MAB21L2, MAB21L3, MAB21L4, MACC1, MACF1, MACIR, MACO1, MACROD1, MACROD2, MACROH2A1, MAD1L1, MAD2L1, MAD2L1BP, MAD2L2, MADCAM1, MADD, MAEA, MAEL, MAF,
MAF1, MAFA, MAFB, MAFF, MAFG, MAFK, MAG, MAGEA1, MAGEA4, MAGED1, MAGED2, MAGEE2, MAGEF1, MAGI1, MAGI2, MAGI3, MAGIX, MAGOH, MAGOHB, MAGT1, MAIP1, MAJIN, MAK, MAK16, MAL,
MAL2, MALL, MALRD1, MALSU1, MALT1, MAMDC4, MAML1, MAML2, MAML3, MAMLD1, MAMSTR, MAN1A1, MAN1A2, MAN1B1, MAN1C1, MAN2A1, MAN2A2, MAN2B1, MAN2B2, MAN2C1, MANBA, MANBAL, MANEA, MANEAL, MANF,
MANSC1, MAOA, MAP1A, MAP1B, MAP1LC3A, MAP1LC3B, MAP1LC3B2, MAP1S, MAP2, MAP2K1, MAP2K2, MAP2K3, MAP2K4, MAP2K5, MAP2K6, MAP2K7, MAP3K1, MAP3K10, MAP3K11, MAP3K12, MAP3K13, MAP3K14, MAP3K15, MAP3K2, MAP3K20,
MAP3K21, MAP3K3, MAP3K4, MAP3K5, MAP3K6, MAP3K7, MAP3K7CL, MAP3K8, MAP3K9, MAP4, MAP4K1, MAP4K2, MAP4K3, MAP4K4, MAP4K5, MAP6D1, MAP7, MAP7D1, MAP7D2, MAP7D3, MAP9, MAPDA, MAPK1, MAPK10, MAPK11,
MAPK12, MAPK13, MAPK14, MAPK1IP1L, MAPK3, MAPK6, MAPK7, MAPK8, MAPK8IP3, MAPK9, MAPKAP1, MAPKAPK2, MAPKAPK3, MAPKAPK5, MAPKBP1, MAPRE2, MAPRE3, MAPT, MARCHF1, MARCHF10, MARCHF2, MARCHF3, MARCHF4, MARCHF5, MARCHF6,
MARCHF7, MARCHF8, MARCHF9, MARCKS, MARCKSL1, MARCO, MARCOL, MARF1, MARK2, MARK3, MARK4, MARS1, MARS2, MARVELD1, MARVELD2, MARVELD3, MASP1, MASP2, MAST1, MAST2, MAST3, MAST4, MASTL, MAT1A, MAT2A,
MAT2B, MATCAP1, MATCAP2, MATK, MATN1, MATN2, MATN3, MATR3, MAU2, MAVS, MAX, MAZ, MB, MB21D2, MBD1, MBD2, MBD3, MBD3L1, MBD4, MBD5, MBD6, MBIP, MBLAC1, MBLAC2, MBNL1,
MBNL2, MBNL3, MBOAT1, MBOAT2, MBOAT7, MBP, MBTD1, MBTPS1, MBTPS2, MC1R, MC5R, MCAM, MCAT, MCC, MCCC1, MCCC2, MCEE, MCF2L, MCF2L2, MCFD2, MCHR1, MCIDAS, MCL1, MCM10, MCM2,
MCM3, MCM3AP, MCM4, MCM5, MCM6, MCM7, MCM8, MCM9, MCMBP, MCMDC2, MCOLN1, MCOLN2, MCOLN3, MCPH1, MCRIP1, MCRIP2, MCRS1, MCTP1, MCTP2, MCTS1, MCU, MCUB, MCUR1, MDC1, MDFI,
MDFIC, MDGA1, MDGA2, MDH1, MDH1B, MDH2, MDK, MDM2, MDM4, MDN1, MDP1, ME1, ME2, ME3, MEA1, MEAF6, MEAK7, MECOM, MECP2, MECR, MED1, MED10, MED11, MED12, MED12L,
MED13, MED13L, MED14, MED15, MED16, MED17, MED18, MED19, MED20, MED21, MED22, MED23, MED24, MED25, MED26, MED27, MED28, MED29, MED30, MED31, MED4, MED6, MED7, MED8, MED9,
MEDAG, MEF2A, MEF2B, MEF2C, MEF2D, MEFV, MEGF10, MEGF6, MEGF8, MEGF9, MEI1, MEIG1, MEIKIN, MEIOC, MEIOSIN, MEIS1, MEIS2, MEIS3, MELK, MELTF, MEMO1, MEN1, MEP1B, MEPCE, MEPE,
MERTK, MESD, MESP1, MESP2, MEST, MET, METAP1, METAP1D, METAP2, METRN, METRNL, METTL1, METTL13, METTL14, METTL15, METTL16, METTL17, METTL18, METTL21A, METTL22, METTL23, METTL24, METTL25, METTL25B, METTL26,
METTL27, METTL2A, METTL2B, METTL3, METTL4, METTL5, METTL6, METTL8, METTL9, MEX3A, MEX3B, MEX3C, MEX3D, MFAP1, MFAP2, MFAP3, MFAP3L, MFAP4, MFAP5, MFF, MFGE8, MFHAS1, MFN1, MFN2, MFNG,
MFSD1, MFSD11, MFSD12, MFSD2A, MFSD2B, MFSD6, MFSD6L, MFSD8, MGA, MGAM2, MGARP, MGAT1, MGAT2, MGAT3, MGAT4A, MGAT4B, MGAT4D, MGAT5, MGAT5B, MGLL, MGME1, MGMT, MGP, MGRN1, MGST1,
MGST3, MIA2, MIA3, MIB1, MIB2, MICA, MICAL2, MICAL3, MICALL1, MICALL2, MICB, MICOS10, MICOS10-NBL1, MICOS13, MICU1, MICU2, MICU3, MID1, MID1IP1, MIDEAS, MIDN, MIEF1, MIEF2, MIEN1, MIER1,
MIER2, MIER3, MIF, MIF4GD, MIGA1, MIGA2, MIIP, MILR1, MIMS1, MIMS2, MINAR1, MINDY1, MINDY2, MINDY3, MINDY4, MINK1, MINPP1, MIOS, MIOX, MIP, MIPEP, MIPOL1, MIR1915HG, MIR9-1HG, MIS12,
MIS18A, MIS18BP1, MISFA, MISO1, MISP, MISP3, MITD1, MITF, MIX23, MIXL1, MKI67, MKKS, MKLN1, MKNK1, MKNK2, MKRN1, MKRN2, MKRN2OS, MKRN3, MKS1, MKX, MLEC, MLF1, MLF2, MLH1,
MLH3, MLIP, MLKL, MLLT1, MLLT10, MLLT3, MLLT6, MLPH, MLST8, MLX, MLXIP, MLXIPL, MLYCD, MMAB, MMACHC, MMADHC, MMD2, MME, MMEL1, MMGT1, MMP1, MMP10, MMP11, MMP13, MMP14,
MMP15, MMP16, MMP17, MMP19, MMP2, MMP20, MMP21, MMP23B, MMP24, MMP24OS, MMP25, MMP28, MMP3, MMP7, MMP9, MMRN1, MMRN2, MMS19, MMS22L, MMUT, MNAT1, MND1, MNDA, MNMIP1, MNS1,
MNT, MNX1, MOAP1, MOB1A, MOB1B, MOB2, MOB3A, MOB3B, MOB3C, MOB4, MOCOS, MOCS1, MOCS2, MOCS3, MOG, MOGAT1, MOGAT2, MOGAT3, MOGS, MOK, MON1A, MON1B, MON2, MORC1, MORC2,
MORC3, MORC4, MORF4L1, MORF4L2, MORN1, MORN2, MORN3, MORN4, MORN5, MOSMO, MOSPD2, MOSPD3, MOV10, MOV10L1, MOXD1, MPC1, MPC1L, MPC2, MPDU1, MPDZ, MPEG1, MPG, MPHOSPH10, MPHOSPH6, MPHOSPH8,
MPHOSPH9, MPI, MPIG6B, MPLKIP, MPND, MPO, MPP1, MPP2, MPP3, MPP7, MPPE1, MPPED2, MPRIP, MPST, MPV17, MPV17L2, MPZ, MPZL1, MPZL2, MPZL3, MR1, MRC1, MRC2, MRE11, MREG,
MRFAP1, MRFAP1L1, MRGBP, MRGPRF, MRGPRX3, MRI1, MRM1, MRM2, MRM3, MRNIP, MRO, MROH1, MROH2B, MROH5, MROH6, MROH8, MRPL1, MRPL10, MRPL11, MRPL12, MRPL13, MRPL14, MRPL15, MRPL16, MRPL17,
MRPL18, MRPL19, MRPL2, MRPL20, MRPL21, MRPL22, MRPL24, MRPL27, MRPL28, MRPL3, MRPL30, MRPL32, MRPL33, MRPL34, MRPL35, MRPL36, MRPL37, MRPL38, MRPL39, MRPL4, MRPL40, MRPL41, MRPL42, MRPL43, MRPL44,
MRPL45, MRPL46, MRPL47, MRPL48, MRPL49, MRPL50, MRPL51, MRPL52, MRPL53, MRPL54, MRPL55, MRPL57, MRPL58, MRPL9, MRPS10, MRPS11, MRPS12, MRPS14, MRPS15, MRPS16, MRPS17, MRPS18A, MRPS18B, MRPS18C, MRPS2,
MRPS21, MRPS22, MRPS23, MRPS24, MRPS25, MRPS26, MRPS27, MRPS28, MRPS30, MRPS31, MRPS33, MRPS34, MRPS35, MRPS5, MRPS6, MRPS7, MRRF, MRS2, MRTFA, MRTFB, MRTO4, MS4A1, MS4A13, MS4A14, MS4A4A,
MS4A4E, MS4A5, MS4A6A, MS4A7, MSANTD2, MSANTD3, MSANTD4, MSGN1, MSH2, MSH3, MSH4, MSH5, MSH6, MSI1, MSI2, MSL1, MSL2, MSL3, MSLN, MSMO1, MSMP, MSN, MSR1, MSRA, MSRB1,
MSRB2, MSRB3, MST1, MST1R, MSTO1, MSX1, MSX2, MT-ATP6, MT-ATP8, MT-CO1, MT-CO2, MT-CO3, MT-CYB, MT-ND1, MT-ND2, MT-ND3, MT-ND4, MT-ND4L, MT-ND5, MT-ND6, MT1A, MT1B, MT1E, MT1F, MT1G,
MT1H, MT1M, MT1X, MT2A, MTA1, MTA2, MTA3, MTAP, MTARC1, MTBP, MTCH1, MTCH2, MTCL2, MTCL3, MTCP1, MTDH, MTERF1, MTERF2, MTERF3, MTERF4, MTF1, MTF2, MTFMT, MTFP1, MTFR1,
MTFR2, MTG1, MTG2, MTHFD1, MTHFD1L, MTHFD2, MTHFD2L, MTHFR, MTHFS, MTHFSD, MTIF2, MTIF3, MTLN, MTM1, MTMR10, MTMR11, MTMR12, MTMR14, MTMR2, MTMR3, MTMR4, MTMR7, MTMR9, MTNAP1, MTNR1A,
MTNR1B, MTO1, MTOR, MTPAP, MTPN, MTR, MTRES1, MTREX, MTRF1, MTRF1L, MTRFR, MTRNR2L13, MTRR, MTSS1, MTSS2, MTTP, MTURN, MTUS1, MTUS2, MTX1, MTX2, MTX3, MUC1, MUC13, MUC19,
MUC2, MUC20, MUC21, MUC3A, MUC4, MUC5B, MUCL1, MUL1, MUS81, MUTYH, MVB12A, MVB12B, MVD, MVK, MVP, MX1, MX2, MXD1, MXD3, MXD4, MXI1, MXRA5, MXRA7, MYADM, MYB,
MYBBP1A, MYBL1, MYBL2, MYBPC1, MYBPC2, MYBPH, MYBPHL, MYC, MYCBP, MYCBP2, MYCBPAP, MYCL, MYCN, MYCT1, MYD88, MYDGF, MYEF2, MYEOV, MYG1, MYH10, MYH11, MYH14, MYH9, MYL10, MYL11,
MYL12A, MYL12B, MYL3, MYL4, MYL5, MYL6, MYL6B, MYL9, MYLIP, MYLK, MYMK, MYNN, MYO10, MYO15A, MYO15B, MYO16, MYO18A, MYO19, MYO1B, MYO1C, MYO1D, MYO1E, MYO1F, MYO1G, MYO1H,
MYO3A, MYO3B, MYO5A, MYO5B, MYO5C, MYO6, MYO7A, MYO9A, MYO9B, MYOCD, MYOD1, MYOF, MYOG, MYOM1, MYOM2, MYOM3, MYORG, MYOT, MYOZ2, MYPN, MYPOP, MYRF, MYSM1, MYT1, MYZAP,
MZB1, MZF1, MZT1, MZT2A, MZT2B, N4BP1, N4BP2, N4BP2L1, N4BP2L2, N4BP3, NAA15, NAA16, NAA20, NAA25, NAA30, NAA35, NAA38, NAA40, NAA50, NAA60, NAA80, NAAA, NAALAD2, NAALADL2, NAB1,
NAB2, NABP1, NABP2, NACA, NACAD, NACC1, NACC2, NADK, NADK2, NADSYN1, NAE1, NAF1, NAGA, NAGK, NAGLU, NAGPA, NAGS, NAIF1, NALCN, NALF1, NALF2, NAMPT, NANOG, NANOS1, NANOS2,
NANOS3, NANP, NANS, NAP1L1, NAP1L3, NAP1L4, NAP1L5, NAPA, NAPB, NAPEPLD, NAPG, NAPRT, NAPSA, NARF, NARS1, NARS2, NASP, NAT1, NAT10, NAT14, NAT16, NAT2, NAT9, NATD1, NAV1,
NAV2, NAV3, NAXD, NAXE, NBAS, NBDY, NBEA, NBEAL1, NBEAL2, NBL1, NBN, NBPF1, NBPF11, NBPF12, NBPF14, NBPF19, NBPF26, NBPF3, NBR1, NCAM1, NCAM2, NCAN, NCAPD2, NCAPD3, NCAPG,
NCAPG2, NCAPH, NCAPH2, NCBP1, NCBP2, NCBP2AS2, NCBP2L, NCBP3, NCCRP1, NCDN, NCEH1, NCF2, NCF4, NCK1, NCK2, NCKAP1, NCKAP1L, NCKAP5L, NCKIPSD, NCLN, NCOA1, NCOA2, NCOA3, NCOA4, NCOA5,
NCOA6, NCOA7, NCOR1, NCOR2, NCR2, NCR3LG1, NCS1, NCSTN, NDC1, NDC80, NDE1, NDEL1, NDFIP1, NDFIP2, NDN, NDNF, NDOR1, NDP, NDRG1, NDRG2, NDRG3, NDRG4, NDST1, NDST2, NDST3,
NDUFA10, NDUFA11, NDUFA12, NDUFA13, NDUFA2, NDUFA3, NDUFA5, NDUFA6, NDUFA7, NDUFA8, NDUFA9, NDUFAB1, NDUFAF1, NDUFAF2, NDUFAF3, NDUFAF4, NDUFAF5, NDUFAF6, NDUFAF7, NDUFAF8, NDUFB1, NDUFB10, NDUFB11, NDUFB2, NDUFB3,
NDUFB4, NDUFB5, NDUFB6, NDUFB7, NDUFB8, NDUFB9, NDUFC1, NDUFC2, NDUFC2-KCTD14, NDUFS1, NDUFS2, NDUFS3, NDUFS4, NDUFS5, NDUFS6, NDUFS7, NDUFS8, NDUFV1, NDUFV2, NDUFV3, NEBL, NECAB1, NECAB2, NECAB3, NECAP1,
NECAP2, NECTIN1, NECTIN2, NECTIN3, NECTIN4, NEDD1, NEDD4, NEDD4L, NEDD8, NEDD8-MDP1, NEDD9, NEFH, NEGR1, NEIL2, NEIL3, NEK1, NEK10, NEK11, NEK2, NEK3, NEK4, NEK5, NEK6, NEK7, NEK8,
NEK9, NELFA, NELFB, NELFCD, NELFE, NELL1, NELL2, NEMF, NEMP1, NEMP2, NENF, NEO1, NES, NET1, NETO1, NETO2, NEU1, NEU3, NEU4, NEURL1, NEURL1B, NEURL2, NEURL3, NEURL4, NEUROD4,
NEUROG1, NEUROG3, NEXN, NF1, NF2, NFAM1, NFASC, NFAT5, NFATC1, NFATC2, NFATC2IP, NFATC3, NFATC4, NFE2, NFE2L1, NFE2L2, NFE2L3, NFIA, NFIB, NFIC, NFIL3, NFIX, NFKB1, NFKB2, NFKBIA,
NFKBIB, NFKBID, NFKBIE, NFKBIL1, NFKBIZ, NFRKB, NFS1, NFU1, NFX1, NFXL1, NFYA, NFYB, NFYC, NGDN, NGEF, NGF, NGFR, NGLY1, NGRN, NHEJ1, NHERF1, NHERF2, NHLRC1, NHLRC2, NHLRC3,
NHLRC4, NHP2, NHSL1, NHSL3, NIBAN1, NIBAN2, NIBAN3, NICN1, NICOL1, NID1, NID2, NIF3L1, NIFK, NIM1K, NIN, NINJ1, NINJ2, NINL, NIP7, NIPA1, NIPA2, NIPAL1, NIPAL2, NIPAL3, NIPAL4,
NIPBL, NIPSNAP1, NIPSNAP2, NIPSNAP3A, NIPSNAP3B, NISCH, NIT1, NIT2, NKAIN1, NKAIN2, NKAIN3, NKAIN4, NKAP, NKAPD1, NKAPL, NKD1, NKD2, NKG7, NKIRAS1, NKIRAS2, NKPD1, NKRF, NKTR, NKX2-1, NKX2-3,
NKX2-5, NKX2-6, NKX2-8, NKX3-1, NKX3-2, NKX6-1, NLE1, NLGN1, NLGN2, NLGN4X, NLK, NLN, NLRC3, NLRC4, NLRC5, NLRP1, NLRP11, NLRP12, NLRP14, NLRP2, NLRP4, NLRP6, NLRP7, NLRX1, NMBR,
NMD3, NME1, NME2, NME3, NME6, NME7, NME8, NME9, NMI, NMNAT1, NMNAT2, NMRAL1, NMRK1, NMT1, NMT2, NMU, NMUR1, NNMT, NNT, NOA1, NOAZFP, NOB1, NOBOX, NOC2L, NOC3L,
NOC4L, NOCT, NOD1, NOD2, NOL10, NOL11, NOL12, NOL3, NOL4L, NOL6, NOL7, NOL8, NOL9, NOLC1, NOM1, NONO, NOP10, NOP14, NOP16, NOP2, NOP53, NOP56, NOP58, NOP9, NOPCHAP1,
NOS1, NOS1AP, NOS2, NOS3, NOSIP, NOSTRIN, NOTCH1, NOTCH2, NOTCH2NLA, NOTCH3, NOTCH4, NOTO, NOTUM, NOVA1, NOVA2, NOX1, NOX4, NOX5, NOXA1, NOXO1, NPAP1, NPAS1, NPAS2, NPAS3, NPAS4,
NPAT, NPC1, NPC1L1, NPC2, NPDC1, NPEPL1, NPEPPS, NPFF, NPFFR1, NPHP1, NPHP3, NPHP4, NPHS1, NPHS2, NPIPB2, NPIPB8, NPL, NPLOC4, NPM1, NPM2, NPM3, NPNT, NPPB, NPPC, NPR2,
NPR3, NPRL2, NPRL3, NPSR1, NPTN, NPTX1, NPTX2, NPW, NPY, NPY1R, NPY2R, NPY5R, NQO1, NQO2, NR1D1, NR1D2, NR1H2, NR1H3, NR2C1, NR2C2, NR2C2AP, NR2E1, NR2F1, NR2F6, NR3C1,
NR3C2, NR4A1, NR4A2, NR4A3, NR5A1, NR5A2, NR6A1, NRARP, NRAS, NRBF2, NRBP1, NRBP2, NRCAM, NRDC, NRDE2, NREP, NRF1, NRG1, NRG2, NRG3, NRG4, NRGN, NRIP3, NRK, NRL,
NRM, NRN1, NRN1L, NRP1, NRP2, NRROS, NRSN1, NRSN2, NRTN, NRXN1, NRXN2, NRXN3, NSA2, NSD1, NSD2, NSD3, NSDHL, NSF, NSFL1C, NSG2, NSL1, NSMAF, NSMCE1, NSMCE2, NSMCE3,
NSMCE4A, NSMF, NSRP1, NSUN2, NSUN3, NSUN4, NSUN5, NSUN6, NSUN7, NT5C, NT5C1A, NT5C2, NT5C3A, NT5C3B, NT5DC1, NT5DC2, NT5DC3, NT5DC4, NT5E, NT5M, NTAN1, NTAQ1, NTF3, NTF4, NTHL1,
NTMT1, NTMT2, NTN1, NTN4, NTN5, NTNG1, NTNG2, NTPCR, NTRK1, NTRK2, NTRK3, NTSR1, NTSR2, NUAK1, NUAK2, NUB1, NUBP1, NUBP2, NUBPL, NUCB1, NUCB2, NUCKS1, NUCLEOLIN, NUDC, NUDCD1,
NUDCD2, NUDCD3, NUDT1, NUDT13, NUDT15, NUDT16, NUDT16L1, NUDT17, NUDT18, NUDT19, NUDT2, NUDT21, NUDT22, NUDT3, NUDT4, NUDT4B, NUDT5, NUDT6, NUDT7, NUDT8, NUDT9, NUF2, NUFIP1, NUFIP2, NUGGC,
NUMA1, NUMB, NUMBL, NUP107, NUP133, NUP153, NUP155, NUP160, NUP188, NUP205, NUP210, NUP214, NUP35, NUP37, NUP42, NUP43, NUP50, NUP54, NUP58, NUP62, NUP62CL, NUP85, NUP88, NUP93, NUP98,
NUPR1, NUPR2, NUS1, NUSAP1, NUTF2, NUTM1, NVL, NWD1, NWD2, NXF1, NXF3, NXN, NXNL2, NXPE3, NXPE4, NXPH1, NXPH2, NXPH3, NXPH4, NXT1, NXT2, NYAP1, OAF, OARD1, OAS1,
OAS2, OAS3, OASL, OAT, OAZ1, OAZ2, OAZ3, OBI1, OBP2B, OBSCN, OBSCN-AS1, OBSL1, OCC1, OCEL1, OCIAD1, OCIAD2, OCLN, ODAD1, ODAD2, ODAD3, ODAD4, ODAM, ODAPH, ODC1, ODF2,
ODF2L, ODR4, OFCC1, OFD1, OGA, OGDH, OGDHL, OGFOD1, OGFOD2, OGFOD3, OGFRL1, OGG1, OGT, OIP5, OLA1, OLAH, OLFM1, OLFM2, OLFM3, OLFML2A, OLFML2B, OLIG1, OLIG3, OLR1, OMA1,
OMG, OMP, ONECUT2, OOSP3, OPA1, OPA3, OPHN1, OPLAH, OPN3, OPRL1, OPRM1, OPTN, OR10S1, OR10W1, OR13D1, OR13J1, OR14C36, OR2AE1, OR2AT4, OR2L8, OR2T4, OR3A2, OR4K17, OR51E2, OR52M1,
OR56A3, OR5AP2, OR5P3, OR6C70, OR6J1, OR7A5, OR7G3, OR9A4, OR9G1, OR9I1, ORAI1, ORAI2, ORAI3, ORC1, ORC2, ORC3, ORC4, ORC5, ORC6, ORMDL1, ORMDL2, ORMDL3, OS9, OSBP, OSBP2,
OSBPL10, OSBPL11, OSBPL1A, OSBPL2, OSBPL3, OSBPL5, OSBPL6, OSBPL7, OSBPL8, OSBPL9, OSCAR, OSCP1, OSER1, OSGEP, OSGEPL1, OSGIN1, OSGIN2, OSM, OSMR, OSR2, OST4, OSTC, OSTF1, OSTM1, OTOG,
OTOGL, OTOP1, OTOP3, OTOS, OTP, OTUB1, OTUB2, OTUD1, OTUD3, OTUD4, OTUD5, OTUD6B, OTUD7B, OTULIN, OTULINL, OTX1, OTX2, OVCA2, OVCH1, OVOL1, OVOL2, OXA1L, OXCT1, OXLD1, OXNAD1,
OXR1, OXSM, OXSR1, OXT, OXTR, P2RX1, P2RX2, P2RX4, P2RX5, P2RX6, P2RY10, P2RY11, P2RY12, P2RY13, P2RY14, P2RY2, P2RY6, P2RY8, P3H1, P3H2, P3H4, P3R3URF, P3R3URF-PIK3R3, P4HA1, P4HA2,
P4HA3, P4HB, P4HTM, PA2G4, PAAF1, PAAT, PABIR1, PABIR2, PABPC1, PABPC1L, PABPC3, PABPC4, PABPC4L, PABPC5, PABPN1, PACC1, PACRG, PACRGL, PACS1, PACS2, PACSIN1, PACSIN2, PACSIN3, PADI1, PADI2,
PADI4, PAEP, PAF1, PAFAH1B1, PAFAH1B2, PAFAH1B3, PAFAH2, PAG1, PAGR1, PAH, PAICS, PAIP1, PAIP2, PAIP2B, PAK1, PAK1IP1, PAK2, PAK3, PAK4, PAK6, PALB2, PALD1, PALLD, PALM, PALM2AKAP2,
PALMD, PALS1, PALS2, PAM, PAM16, PAMR1, PAN2, PAN3, PANK1, PANK2, PANK3, PANK4, PANO1, PANX1, PAOX, PAPLN, PAPOLA, PAPOLB, PAPOLG, PAPPA, PAPSS1, PAQR3, PAQR4, PAQR5, PAQR6,
PAQR7, PAQR8, PAQR9, PARD3, PARD3B, PARD6A, PARD6B, PARG, PARK7, PARL, PARM1, PARN, PARP1, PARP10, PARP11, PARP12, PARP14, PARP15, PARP16, PARP2, PARP3, PARP4, PARP6, PARP8, PARP9,
PARPBP, PARS2, PARVA, PARVB, PARVG, PASD1, PASK, PATJ, PATL1, PATL2, PATZ1, PAWR, PAX2, PAX3, PAX5, PAX6, PAX7, PAX8, PAX9, PAXBP1, PAXIP1, PAXX, PBK, PBLD, PBRM1,
PBX1, PBX2, PBX3, PBX4, PBXIP1, PC, PCBD1, PCBD2, PCBP1, PCBP2, PCBP3, PCBP4, PCCA, PCCB, PCDH1, PCDH10, PCDH12, PCDH17, PCDH18, PCDH19, PCDH20, PCDH7, PCDH9, PCDHA12, PCDHA4,
PCDHAC1, PCDHAC2, PCDHB16, PCDHB2, PCDHB7, PCDHB8, PCDHB9, PCDHGA10, PCDHGA11, PCDHGA12, PCDHGA5, PCDHGA6, PCDHGA8, PCDHGB1, PCDHGB2, PCDHGB3, PCDHGC3, PCED1A, PCED1B, PCF11, PCGF1, PCGF2, PCGF3, PCGF5, PCGF6,
PCID2, PCIF1, PCK2, PCLAF, PCLO, PCM1, PCMT1, PCMTD1, PCMTD2, PCNA, PCNP, PCNT, PCNX1, PCNX2, PCNX3, PCNX4, PCOLCE, PCOLCE2, PCP4, PCP4L1, PCSK2, PCSK4, PCSK5, PCSK6, PCSK7,
PCSK9, PCTP, PCYOX1, PCYOX1L, PCYT1A, PCYT2, PDAP1, PDCD1, PDCD10, PDCD11, PDCD1LG2, PDCD2, PDCD2L, PDCD4, PDCD5, PDCD6, PDCD6IP, PDCD7, PDCL, PDCL2, PDCL3, PDE10A, PDE11A, PDE12, PDE1B,
PDE2A, PDE3A, PDE3B, PDE4A, PDE4B, PDE4C, PDE4D, PDE4DIP, PDE5A, PDE6B, PDE6D, PDE6G, PDE7A, PDE7B, PDE8A, PDE9A, PDF, PDGFA, PDGFB, PDGFC, PDGFD, PDGFRA, PDGFRB, PDHA1, PDHA2,
PDHB, PDHX, PDIA2, PDIA3, PDIA4, PDIA5, PDIA6, PDIK1L, PDK1, PDK2, PDK3, PDK4, PDLIM1, PDLIM2, PDLIM3, PDLIM4, PDLIM5, PDLIM7, PDP1, PDP2, PDPK1, PDPN, PDPR, PDRG1, PDS5A,
PDS5B, PDSS1, PDSS2, PDX1, PDXDC1, PDXK, PDXP, PDZD11, PDZD2, PDZD7, PDZD8, PDZD9, PDZK1IP1, PDZRN3, PDZRN4, PEA15, PEAK1, PEAK3, PEAR1, PEBP4, PECAM1, PECR, PEDS1, PEDS1-UBE2V1, PEF1,
PEG10, PEG3, PELI1, PELI3, PELO, PELP1, PEMT, PENK, PEPD, PER1, PER2, PER3, PERM1, PERP, PES1, PET100, PET117, PEX1, PEX10, PEX11B, PEX11G, PEX12, PEX13, PEX14, PEX16,
PEX19, PEX2, PEX26, PEX3, PEX39, PEX5, PEX6, PEX7, PFAS, PFDN1, PFDN2, PFDN4, PFDN5, PFDN6, PFKFB1, PFKFB2, PFKFB3, PFKFB4, PFKL, PFKM, PFKP, PFN1, PFN2, PFN3, PFN4,
PGA3, PGAM1, PGAM2, PGAM5, PGAP1, PGAP2, PGAP3, PGAP4, PGAP6, PGBD1, PGBD2, PGBD3, PGBD4, PGBD5, PGC, PGCKA1, PGD, PGF, PGGHG, PGGT1B, PGK1, PGLS, PGLYRP1, PGM1, PGM2,
PGM2L1, PGM3, PGP, PGPEP1, PGPEP1L, PGR, PGRMC1, PGRMC2, PGS1, PHACTR1, PHACTR2, PHACTR3, PHACTR4, PHAF1, PHAX, PHB1, PHB2, PHC1, PHC2, PHC3, PHETA1, PHETA2, PHF1, PHF11, PHF12,
PHF13, PHF14, PHF19, PHF2, PHF20, PHF20L1, PHF21A, PHF21B, PHF23, PHF3, PHF5A, PHF6, PHF7, PHF8, PHGDH, PHIP, PHKA2, PHKB, PHKG1, PHKG2, PHLDA1, PHLDA2, PHLDA3, PHLDB1, PHLDB2,
PHLDB3, PHLPP1, PHLPP2, PHOSPHO1, PHOSPHO2, PHPT1, PHRF1, PHTF1, PHTF2, PHYH, PHYHD1, PHYHIP, PHYKPL, PI16, PI3, PI4K2A, PI4K2B, PI4KA, PI4KB, PIAS1, PIAS3, PIAS4, PIBF1, PICALM, PICK1
